Organism: Xenopus tropicalis
Source: Gene Ontology annotations
Aspect: cellular component
Evidence codes: IBA biological aspect of ancestor; IEA electronic annotation; ISS sequence or structural similarity

Genes annotated directly (6):
- fmr1 (fragile X messenger ribonucleoprotein 1): is active in, ISS; IBA | located in, IEA
- fxr1 (FMR1 autosomal homolog 1): located in, IEA | is active in, IBA
- g3bp1 (GTPase activating protein (SH3 domain) binding protein 1): located in, IEA | is active in, IBA
- g3bp2: located in, IEA | is active in, IBA
- lin28a (lin-28 homolog A): located in, ISS; IEA
- vcp (valosin containing protein): located in, ISS; IEA

Genes annotated directly: located in, IEA (22):
- dhx36 (DEAH-box helicase 36)
- habp4 (hyaluronan binding protein 4)
- mcrip2 (MAPK regulated corepressor interacting protein 2)
- rbpms2 (RNA binding protein with multiple splicing 2)
- LOC100491668 (eukaryotic translation initiation factor 2 subunit 1)
- tial1 (TIA1 cytotoxic granule-associated RNA binding protein-like 1)
- endov (endonuclease V)
- ythdf1 (YTH N6-methyladenosine RNA binding protein F1)
- dazap2 (DAZ associated protein 2)
- rbpms (RNA binding protein with multiple splicing)
- mcrip1 (MAPK regulated corepressor interacting protein 1)
- ddx1 (DEAD/H-box helicase 1)
- eif3b (eukaryotic translation initiation factor 3 subunit B)
- lsm14a (LSM14A mRNA processing body assembly factor)
- eif2s1 (eukaryotic translation initiation factor 2 subunit alpha)
- csde1 (cold shock domain containing E1)
- casc3 (CASC3, exon junction complex subunit)
- ythdf3 (YTH N6-methyladenosine RNA binding protein F3)
- tardbp (TAR DNA binding protein)
- pkp1 (plakophilin 1)
- ythdf2 (YTH N6-methyladenosine RNA binding protein F2)
- tia1 (TIA1 cytotoxic granule-associated RNA binding protein)

Genes annotated directly: is active in, IBA (21):
- atxn2 (ataxin 2)
- atxn2l (ataxin 2-like)
- ddx19b (DEAD-box helicase 19B)
- ddx25 (DEAD-box helicase 25)
- ddx6 (DEAD-box helicase 6)
- frx1l (FMR1 autosomal homolog 1)
- igf2bp3 (insulin like growth factor 2 mRNA binding protein 3)
- larp1 (La ribonucleoprotein domain family member 1)
- larp1b (La ribonucleoprotein domain family member 1B)
- larp4 (La ribonucleoprotein domain family member 4)
- larp4b (La ribonucleoprotein domain family member 4B)
- LOC100490872 (polyadenylate-binding protein 1-B)
- nufip2 (nuclear FMR1 interacting protein 2)
- pabpc1 (poly(A) binding protein, cytoplasmic 1)
- pabpc4 (poly(A) binding protein cytoplasmic 4)
- rc3h1 (ring finger and CCCH-type domains 1)
- rock1 (Rho-associated, coiled-coil containing protein kinase 1)
- ssb (Sjogren syndrome antigen B)
- stau1 (staufen double-stranded RNA binding protein 1)
- XB5854344 (provisional ortholog of nuclear FMR1 interacting protein 2)
- zfand1 (zinc finger AN1-type containing 1)

GO term: cytoplasmic stress granule
A dense aggregation in the cytosol composed of proteins and RNAs that appear when the cell is under stress.
Identifier: GO:0010494
Synonyms: cytoplasmic mRNP granule; stress granule
Parent terms: is a cytoplasmic ribonucleoprotein granule
